# ART1

Organism: Homo sapiens
Source: Harmonizome dataset Pathway Commons Protein-Protein Interactions
Set type: interacting protein
Association: protein-protein associations from low-throughput or high-throughput protein-protein interaction data
Measurement: association by data aggregation

ADP-ribosyltransferase 1. ADP-ribosyltransferase catalyzes the ADP-ribosylation of arginine residues in proteins. Mono-ADP-ribosylation is a posttranslational modification of proteins that is interfered with by a variety of bacterial toxins including cholera, pertussis, and heat-labile enterotoxins of E. coli. The amino acid sequence consists of predominantly hydrophobic N- and C-terminal regions, which is characteristic of glycosylphosphatidylinositol (GPI)-anchored proteins. This gene was previously designated ART2. [provided by RefSeq, Jul 2008] (NCBI Entrez Gene Database, 417)

Genes (2):
DEFA1 PDGFB

Link: http://www.ncbi.nlm.nih.gov/gene/417
